Relations of Homo sapiens TMEM69 in curated interaction databases, through Pathway Commons

TMEM69 interacts with ACOX3 (BioGRID) [PMID 33961781]; ADISSP (BioGRID) [PMID 33961781]; AQP6 (IntAct/BioGRID) [PMID 32296183]; CMTR1 (BioGRID) [PMID 33961781]; DNPEP (BioGRID) [PMID 33961781]; EGLN3 (BioGRID) [PMID 33961781]; IMPACT (BioGRID) [PMID 33961781]; KLK3 (BioGRID) [PMID 33961781]; PBK (BioGRID) [PMID 33961781]; PKLR (BioGRID) [PMID 33961781]; PPP2CA (BioGRID) [PMID 33961781]; PPP4R3A (BioGRID) [PMID 33961781]; PRTN3 (BioGRID) [PMID 33961781]; RTF2 (BioGRID) [PMID 33961781]; S100A2 (BioGRID) [PMID 33961781]; TMEM14B (IntAct/BioGRID) [PMID 32296183]; TPK1 (BioGRID) [PMID 33961781]; TPP2 (BioGRID) [PMID 33961781]; TRARG1 (BioGRID) [PMID 32296183].